cellular response to chemical stress (GO:0062197)
Homo sapiens, miEAA, GO Annotations indirect mature

microRNAs (23):
hsa-miR-1206, hsa-miR-188-3p, hsa-miR-194-5p, hsa-miR-203a-5p, hsa-miR-2110, hsa-miR-2276-5p, hsa-miR-3136-5p, hsa-miR-4271, hsa-miR-4439, hsa-miR-4513, hsa-miR-4668-5p, hsa-miR-4725-3p, hsa-miR-5187-3p, hsa-miR-6124, hsa-miR-642a-5p, hsa-miR-6780b-5p, hsa-miR-6855-3p, hsa-miR-6857-3p, hsa-miR-6875-3p, hsa-miR-6892-3p, hsa-miR-759, hsa-miR-876-3p, hsa-miR-92a-3p
